Organism: Homo sapiens
Source: LncTarD

Positively regulated targets (1):
- PIK3CA (phosphatidylinositol-4,5-bisphosphate 3-kinase catalytic subunit alpha): Malignant glioma, transcriptional regulation, PI3K/AKT signaling pathway(+);cell proliferation(+); PMID 32378450

Negatively regulated targets (1):
- PTEN (phosphatase and tensin homolog): Malignant glioma, scaffold, cell proliferation(+);chemoresistance(+); Malignant glioma, transcriptional regulation, PI3K/AKT signaling pathway(+);cell proliferation(+); PMID 31469661, 32378450

Regulator (lncRNA or gene): LINC01198 (long independently transcribed non-coding RNA 1198)
